trans-Golgi Network Vesicle Budding
Homo sapiens, Harmonizome dataset Reactome Pathways 2024

Link: https://reactome.org/PathwayBrowser/#/R-HSA-199992
Set type: pathway
Association: protein-pathway associations from curated pathways
Measurement: association by literature curation

Genes (72):
- ACBD3 (acyl-CoA binding domain containing 3)
- AP1B1 (adaptor related protein complex 1 subunit beta 1)
- AP1G1 (adaptor related protein complex 1 subunit gamma 1)
- AP1G2 (adaptor related protein complex 1 subunit gamma 2)
- AP1M1 (adaptor related protein complex 1 subunit mu 1)
- AP1M2 (adaptor related protein complex 1 subunit mu 2)
- AP1S1 (adaptor related protein complex 1 subunit sigma 1)
- AP1S2 (adaptor related protein complex 1 subunit sigma 2)
- AP1S3 (adaptor related protein complex 1 subunit sigma 3)
- AP3B1 (adaptor related protein complex 3 subunit beta 1)
- AP3S1 (adaptor related protein complex 3 subunit sigma 1)
- AP4B1 (adaptor related protein complex 4 subunit beta 1)
- AP4E1 (adaptor related protein complex 4 subunit epsilon 1)
- AP4M1 (adaptor related protein complex 4 subunit mu 1)
- AP4S1 (adaptor related protein complex 4 subunit sigma 1)
- APP (amyloid beta precursor protein)
- ARF1 (ARF GTPase 1)
- ARRB1 (arrestin beta 1)
- BLOC1S1 (biogenesis of lysosomal organelles complex 1 subunit 1)
- BLOC1S3 (biogenesis of lysosomal organelles complex 1 subunit 3)
- BLOC1S4 (biogenesis of lysosomal organelles complex 1 subunit 4)
- BLOC1S6 (biogenesis of lysosomal organelles complex 1 subunit 6)
- CHMP2A (charged multivesicular body protein 2A)
- CLINT1 (clathrin interactor 1)
- CLTA (clathrin light chain A)
- CLTB (clathrin light chain B)
- CLTC (clathrin heavy chain)
- CLVS1 (clavesin 1)
- CLVS2 (clavesin 2)
- CPD (carboxypeptidase D)
- CTSZ (cathepsin Z)
- DNAJC6 (DnaJ heat shock protein family (Hsp40) member C6)
- DNASE2 (deoxyribonuclease 2, lysosomal)
- DNM2 (dynamin 2)
- DTNBP1 (dystrobrevin binding protein 1)
- FTH1 (ferritin heavy chain 1)
- FTL (ferritin light chain)
- GAK (cyclin G associated kinase)
- GBF1 (golgi brefeldin A resistant guanine nucleotide exchange factor 1)
- GNS (glucosamine (N-acetyl)-6-sulfatase)
- GOLGB1 (golgin B1)
- HGS (hepatocyte growth factor-regulated tyrosine kinase substrate)
- HIP1R (huntingtin interacting protein 1 related)
- HSPA8 (heat shock protein family A (Hsp70) member 8)
- IGF2R (insulin like growth factor 2 receptor)
- M6PR (mannose-6-phosphate receptor, cation dependent)
- NAPA (NSF attachment protein alpha)
- NECAP1 (NECAP endocytosis associated 1)
- OCRL (OCRL inositol polyphosphate-5-phosphatase)
- PICALM (phosphatidylinositol binding clathrin assembly protein)
- PIK3C2A (phosphatidylinositol-4-phosphate 3-kinase catalytic subunit type 2 alpha)
- PUM1 (pumilio RNA binding family member 1)
- RAB5C (RAB5C, member RAS oncogene family)
- SH3D19 (SH3 domain containing 19)
- SH3GL2 (SH3 domain containing GRB2 like 2, endophilin A1)
- SNAP23 (synaptosome associated protein 23)
- SNAPIN (SNAP associated protein)
- SNX2 (sorting nexin 2)
- SNX5 (sorting nexin 5)
- SNX9 (sorting nexin 9)
- SORT1 (sortilin 1)
- STX4 (syntaxin 4)
- TBC1D8B (TBC1 domain family member 8B)
- TFRC (transferrin receptor)
- TGOLN2 (trans-golgi network protein 2)
- TPD52 (tumor protein D52)
- TPD52L1 (TPD52 like 1)
- TXNDC5 (thioredoxin domain containing 5)
- VAMP2 (vesicle associated membrane protein 2)
- VAMP7 (vesicle associated membrane protein 7)
- VAMP8 (vesicle associated membrane protein 8)
- YIPF6 (Yip1 domain family member 6)
